# NTNCB (hydrochloride)

Organism: Homo sapiens
Source: Probes & Drugs

Targets (9):
- ADRA2C (adrenoceptor alpha 2C): biochemical pActivity 7.0
- NPY5R (neuropeptide Y receptor Y5): biochemical pActivity 7.75; cellular pActivity 8.1
- TP53 (tumor protein p53): biochemical pActivity 4.9
- ALOX15 (arachidonate 15-lipoxygenase): biochemical pActivity 4.5
- RORC (RAR related orphan receptor C): biochemical pActivity 4.9
- TSHR (thyroid stimulating hormone receptor): biochemical pActivity 5.0
- NPY1R (neuropeptide Y receptor Y1): biochemical pActivity 4.66; cellular pActivity 4.79
- LEF: biochemical pActivity 4.5
- DRD2 (dopamine receptor D2): biochemical pActivity 7.2
